Pathway: Synthesis of 15-eicosatetraenoic acid derivatives
Species: Rattus norvegicus
Database: Reactome, Enrichment Map gene sets
Identifier: 10186143
Note: members projected from human orthologs

Genes (6):
Alox15b Ptgs2 Gpx1 Gpx4 Alox15 Gpx2
